osteoarthritis
Homo sapiens, Harmonizome dataset GAD Gene-Disease Associations

A progressive, degenerative joint disease, the most common form of arthritis, especially in older persons. The disease is thought to result not from the aging process but from biochemical changes and biomechanical stresses affecting articular cartilage. In the foreign literature it is often called osteoarthrosis deformans. (Experimental Factor Ontology, EFO_0002506)

Set type: disease
Association: gene-disease associations curated from genetic association studies
Measurement: genetic association by data aggregation from genome-wide association and other genetic association studies

Genes (46):
- COL9A3 (collagen type IX alpha 3 chain)
- HLA-DRB1 (major histocompatibility complex, class II, DR beta 1)
- HLA-DQA1 (major histocompatibility complex, class II, DQ alpha 1)
- RBFOX1 (RNA binding fox-1 homolog 1)
- CALM1 (calmodulin 1)
- ADAM12 (ADAM metallopeptidase domain 12)
- TGFB1 (transforming growth factor beta 1)
- TNF (tumor necrosis factor)
- AR (androgen receptor)
- COL9A1 (collagen type IX alpha 1 chain)
- SERPINA3 (serpin family A member 3)
- LRP5 (LDL receptor related protein 5)
- COL2A1 (collagen type II alpha 1 chain)
- BMP5 (bone morphogenetic protein 5)
- ESR1 (estrogen receptor 1)
- ADAMTS5 (ADAM metallopeptidase with thrombospondin type 1 motif 5)
- IL4R (interleukin 4 receptor)
- CRP (C-reactive protein)
- IL1R1 (interleukin 1 receptor type 1)
- TNFRSF1B (TNF receptor superfamily member 1B)
- ESR2 (estrogen receptor 2)
- COL11A1 (collagen type XI alpha 1 chain)
- MATN3 (matrilin 3)
- ASPN (asporin)
- GDF5 (growth differentiation factor 5)
- DIO2 (iodothyronine deiodinase 2)
- IL6 (interleukin 6)
- MMP2 (matrix metallopeptidase 2)
- FRZB (frizzled related protein)
- MCF2L (MCF.2 cell line derived transforming sequence like)
- VDR (vitamin D receptor)
- COL11A2 (collagen type XI alpha 2 chain)
- TNFRSF1A (TNF receptor superfamily member 1A)
- COL9A2 (collagen type IX alpha 2 chain)
- ENPP1 (ectonucleotide pyrophosphatase/phosphodiesterase 1)
- COG5 (component of oligomeric golgi complex 5)
- HFE (homeostatic iron regulator)
- IL1RN (interleukin 1 receptor antagonist)
- IL1B (interleukin 1 beta)
- COL1A1 (collagen type I alpha 1 chain)
- LRP6 (LDL receptor related protein 6)
- IL1A (interleukin 1 alpha)
- HLA-DQB1 (major histocompatibility complex, class II, DQ beta 1)
- IGF1 (insulin like growth factor 1)
- CALCA (calcitonin related polypeptide alpha)
- SELENOS (selenoprotein S)
